Organism: Homo sapiens
Source: Enrichr library Rare Diseases AutoRIF Gene Lists
Set type: genes associated with a disease
Resource: https://amp.pharm.mssm.edu/geneshot/

Genes (101):
- AIP (AHR interacting HSP90 co-chaperone)
- ALB (albumin)
- APAF1 (apoptotic peptidase activating factor 1)
- ASL (argininosuccinate lyase)
- BAD (BCL2 associated agonist of cell death)
- BAX (BCL2 associated X, apoptosis regulator)
- BOLL (boule RNA binding protein)
- C3 (complement C3)
- C9 (complement C9)
- CA2 (carbonic anhydrase 2)
- CAPG (capping actin protein, gelsolin like)
- CASP3 (caspase 3)
- CASP9 (caspase 9)
- CBS (cystathionine beta-synthase)
- CCK (cholecystokinin)
- CCL11 (C-C motif chemokine ligand 11)
- CCL2 (C-C motif chemokine ligand 2)
- CCR10 (C-C motif chemokine receptor 10)
- CCR3 (C-C motif chemokine receptor 3)
- CCR5 (C-C motif chemokine receptor 5)
- CCR9 (C-C motif chemokine receptor 9)
- CD14 (CD14 molecule)
- CD19 (CD19 molecule)
- CD28 (CD28 molecule)
- CD4 (CD4 molecule)
- CD40 (CD40 molecule)
- CD80 (CD80 molecule)
- CD86 (CD86 molecule)
- CHAT (choline O-acetyltransferase)
- CIC (capicua transcriptional repressor)
- CRP (C-reactive protein)
- CXCL2 (C-X-C motif chemokine ligand 2)
- DBI (diazepam binding inhibitor, acyl-CoA binding protein)
- EFS (embryonal Fyn-associated substrate)
- F10 (coagulation factor X)
- F2 (coagulation factor II, thrombin)
- FGA (fibrinogen alpha chain)
- FOS (Fos proto-oncogene, AP-1 transcription factor subunit)
- FOXP3 (forkhead box P3)
- GDNF (glial cell derived neurotrophic factor)
- GPT (glutamic--pyruvic transaminase)
- GSTP1 (glutathione S-transferase pi 1)
- GZMB (granzyme B)
- HP (haptoglobin)
- IDE (insulin degrading enzyme)
- IL10 (interleukin 10)
- IL13 (interleukin 13)
- IL17A (interleukin 17A)
- IL17C (interleukin 17C)
- IL18 (interleukin 18)
- IL4 (interleukin 4)
- ITCH (itchy E3 ubiquitin protein ligase)
- ITGA4 (integrin subunit alpha 4)
- KIT (KIT proto-oncogene, receptor tyrosine kinase)
- KLRG1 (killer cell lectin like receptor G1)
- KY (kyphoscoliosis peptidase)
- LAT (linker for activation of T cells)
- MAK (male germ cell associated kinase)
- MAL (mal, T cell differentiation protein (MAL blood group))
- MARCO (macrophage receptor with collagenous structure)
- MARS1 (methionyl-tRNA synthetase 1)
- MBP (myelin basic protein)
- MIF (macrophage migration inhibitory factor)
- MIP (major intrinsic protein of lens fiber)
- MLN (motilin)
- MPO (myeloperoxidase)
- MYD88 (MYD88 innate immune signal transduction adaptor)
- MYOG (myogenin)
- NMS (neuromedin S)
- NOS2 (nitric oxide synthase 2)
- NRL (neural retina leucine zipper)
- PALM (paralemmin)
- PAM (peptidylglycine alpha-amidating monooxygenase)
- PAPPA (pappalysin 1)
- POMC (proopiomelanocortin)
- PON1 (paraoxonase 1)
- PTGS2 (prostaglandin-endoperoxide synthase 2)
- REN (renin)
- SACS (sacsin molecular chaperone)
- SKI (SKI proto-oncogene)
- SLA (Src like adaptor)
- SMAD2 (SMAD family member 2)
- SMAD3 (SMAD family member 3)
- SMS (spermine synthase)
- SP2 (Sp2 transcription factor)
- STAT6 (signal transducer and activator of transcription 6)
- TES (testin LIM domain protein)
- TFF3 (trefoil factor 3)
- TG (thyroglobulin)
- TGFB1 (transforming growth factor beta 1)
- TLE5 (TLE family member 5, transcriptional modulator)
- TLR1 (toll like receptor 1)
- TLR2 (toll like receptor 2)
- TLR4 (toll like receptor 4)
- TNF (tumor necrosis factor)
- TNFRSF4 (TNF receptor superfamily member 4)
- TPM3 (tropomyosin 3)
- TPSAB1 (tryptase alpha/beta 1)
- TRPV1 (transient receptor potential cation channel subfamily V member 1)
- TSLP (thymic stromal lymphopoietin)
- VIP (vasoactive intestinal peptide)

Set: Trichinosis
